Set: MTA2 human tf ARCHS4 coexpression
Species: Homo sapiens
Database: Enrichr library ARCHS4 TFs Coexp
Set type: genes whose expression correlates most with the named gene across public RNA-seq samples
Resource: http://amp.pharm.mssm.edu/archs4

Genes (299):
TAOK2 ANAPC2 PPAN EIF3G SF1 PGAM5 OGFR HNRNPAB MCM2 CNOT3 SEC16A DHX37 NSD2 TYK2 PPP1R14B FBRS PPP1R9B HYOU1 ATAD3A FLNA TKT INPPL1 BAX CMTR1 HUWE1
HCFC1 GRK6 UBE2S INCENP PRPF19 AP1B1 GRK2 CHD3 RIC8A STK11 CDC37 PTBP1 DDX54 CPSF7 PRRC2A TCF3 RPL23AP42 STIP1 ARHGDIA LASP1 SF3A1 RABL6 HNRNPUL2 RPS6KA4 SRSF1
KDM5C MEN1 ZNF598 ATXN7L3 NOL6 MAP2K2 SF3B2 ALYREF ELK1 STRN4 DHX9 FBXL19 SENP3 PPAN-P2RY11 FOXM1 IPO4 TAF15 PIEZO1 PRKCSH SLC7A1 MOGS NMT1 SNRNP70 APH1A TMEM250
RECQL4 MSN MCM3AP XAB2 DNM2 PRPF8 NDOR1 ZBTB12 CLPTM1L MYH9 KPNB1 SCRIB GALNT2 WDR1 GATAD2A TRIM28 RNF40 PFKL ARFGAP1 RPTOR AXIN1 LONP1 LMNB1 BRD2 EDC4
PBX2 SH3BP1 NEURL4 NOP9 NOC2L CNOT1 WDR5 PSMD3 GCN1 SETD1A CTB-50L17.10 UBE3C LRFN4 CHERP RAD23B HIRA SMG5 DDX39B CALR ATP13A1 CENPB NUP188 CCDC71 UBA1 ESYT1
TMEM259 NACC1 RPL12 REXO1 RAB35 SUPT5H CLUH RPS2 PPP6R1 MAZ TRAF7 SEC61A1 TRAPPC10 KLF16 VARS1 PTPA ZNF512B ADAM15 ILF3 NUP205 ACIN1 DIAPH1 SMARCD2 ISY1-RAB43 CARM1
ETF1 GNB2 BLTP2 SYMPK EEF1G POLRMT GTF3C1 EEF2 RCC2 NUP210 POLD1 IMPDH1 ZNF768 SNRPA SNRNP200 PHB2 CAD INTS1 HNRNPUL1 ZNF316 RPL7A FLII E2F1 NELFB DHX38
NUP153 ARHGEF2 DLST HMGXB3 TTLL12 SEC24C MBD3 UBTF GIGYF1 BOP1 PLCB3 PES1 ARHGEF18 CIZ1 PKM TOMM40 RPS2P5 SRRM2 EML3 ERF RPS17 ZDHHC5 BAG6 RAB5C UBE2M
SLC4A2 SMPD4 SLC39A7 CCAR2 PDCD11 CSNK1G2 HDGF ACTN4 SUPT6H PCNX3 NSUN2 DAZAP1 SZRD1 HASPIN RCC1 CAPN15 SPINDOC SLC1A5 CORO1B INO80E CAPN1 UBAP2L CHD4 EIF3B POLE
KIFC1 NCAPD2 SMARCD1 CHTF8 GANAB H2AX SND1 CPSF1 DCAF15 TRRAP MTA1 GLYR1 UPF1 POM121 AKT1 SEPTIN9 VCP PHF19 SF3B3 LDB1 EIF4G1 MYBBP1A LMNB2 SF3A2 ZC3H7B
FZR1 YKT6 DUS1L PRMT1 RAVER1 HDAC1 HNRNPL RAB1B SART1 YBX1 PKN1 ANKRD52 DDB1 FUS AK2 CSK MED12 ZNF282 IRF2BP1 RALY ATXN2L ANP32A ZNF777 KHNYN REPIN1
THOP1 TFDP1 SDF4 SCAF1 PIP5K1A IRAK1 EEF1D SRRT MYBL2 USP5 HNRNPUL2-BSCL2 POLG ENTR1 EIF4H SSRP1 MCM4 SH3BP5L HNRNPK SBF1 EIF5A DDX23 KHSRP NOP14 USP19
